# fewer germ cells

Organism: Caenorhabditis elegans
Source: WormBase phenotype annotations

Germ cell populations are reduced compared to control animals.

Genes whose perturbation gives this phenotype (99):
- set-22 (SET domain-containing protein): (RNAi) WBPaper00036429
- pgs-1 (CDP-diacylglycerol--glycerol-3-phosphate 3-phosphatidyltransferase): (allele) WBPaper00040537
- F13C5.1 (uncharacterized protein): (RNAi) WBPaper00036429
- efl-1 (E2F/DP family winged-helix DNA-binding domain-containing protein): (RNAi) WBPaper00031554
- hmg-4 (FACT complex subunit SSRP1-A): (RNAi) WBPaper00036429
- ego-3: (allele) WB:WBVar00094614
- bir-2 (Baculoviral IAP repeat-containing protein bir-2): (RNAi) WBPaper00036429
- K09H11.11 (uncharacterized protein): (RNAi) WBPaper00036429
- puf-8 (PUM-HD domain-containing protein): (RNAi) WBPaper00005710; (RNAi) WBPaper00040043
- R11.t2 (tRNA-Tyr): (RNAi) WBPaper00036429
- nlp-48 (Neuropeptide-Like Protein): (RNAi) WBPaper00036429
- smc-4 (Structural maintenance of chromosomes protein 4): (RNAi) WBPaper00036429
- byn-1 (Cell adhesion protein byn-1): (RNAi) WBPaper00036429
- fzr-1 (Fizzy-related protein homolog): (RNAi) WBPaper00005137
- pab-1 (Polyadenylate-binding protein): (RNAi) WBPaper00024364
- gtf-2H1 (BSD domain-containing protein): (RNAi) WBPaper00036429
- gld-1 (Female germline-specific tumor suppressor gld-1): (RNAi) WBPaper00038112
- C47E8.11 (uncharacterized protein): (RNAi) WBPaper00036429
- pap-1 (Poly(A) polymerase): (RNAi) WBPaper00036429
- R13A5.7 (FBA_2 domain-containing protein): (RNAi) WBPaper00036429
- vrk-1 (Serine/threonine-protein kinase VRK1): (RNAi) WBPaper00036429
- rgr-1 (Mediator of RNA polymerase II transcription subunit 14): (RNAi) WBPaper00036429
- drh-3 (Helicase ATP-binding domain-containing protein): (allele) WBPaper00027057; (RNAi) WBPaper00035270
- grl-17 (Ground-like domain-containing protein): (RNAi) WBPaper00036429
- cec-7 (Chromo domain-containing protein): (RNAi) WBPaper00026615
- top-3A (DNA topoisomerase 3): (RNAi) WBPaper00013454
- ekl-1 (Tudor domain-containing protein): (RNAi) WBPaper00035270
- ego-4: (allele) WB:WBVar00094611
- F57B9.8 (Tyrosine-protein kinase): (RNAi) WBPaper00036429
- Y47G6A.9 (DNA-directed RNA polymerase III subunit): (RNAi) WBPaper00036429
- rbx-1 (RING-box protein 1): (RNAi) WBPaper00037867
- K10D2.5 (uncharacterized protein): (allele) WBPaper00039858
- meg-2 (Protein meg-2): (RNAi) WBPaper00038112
- mrg-1 (Mortality factor related protein 1): (RNAi) WBPaper00005292; (RNAi) WBPaper00026615; (RNAi) WBPaper00040569
- cpb-3 (Cytoplasmic polyadenylation element-binding protein 3): (allele) WBPaper00027619
- spk-1 (Serine/threonine-protein kinase spk-1): (RNAi) WBPaper00004476
- F26E4.7 (FAS1 domain-containing protein): (RNAi) WBPaper00036429
- T20B12.7 (Anamorsin homolog): (RNAi) WBPaper00036429
- ZK1127.5 (putative RNA 3'-terminal phosphate cyclase-like protein): (RNAi) WBPaper00036429
- txt-17 (transcellular chaperone signaling (x)cross tissue): (RNAi) WBPaper00036429
- gck-1 (Germinal center kinase 1;non-specific serine/threonine protein kinase): (RNAi) WBPaper00035301
- nath-10 (RNA cytidine acetyltransferase): (RNAi) WBPaper00036429
- F55F8.2 (ATP-dependent RNA helicase): (RNAi) WBPaper00036429
- eef-1A.1 (Elongation factor 1-alpha): (RNAi) WBPaper00024625
- gck-3 (Germinal center kinase 3): (RNAi) WBPaper00036434
- gasr-8 (uncharacterized protein): (RNAi) WBPaper00036429
- mes-4 (Histone-lysine N-methyltransferase mes-4): (allele) WBPaper00001477
- dcaf-13 (DDB1- and CUL4-associated factor 13): (RNAi) WBPaper00036429
- let-513: (allele) WBPaper00002829
- wdr-12 (Ribosome biogenesis protein WDR12 homolog): (RNAi) WBPaper00036429
- T10B5.3 (Small-subunit processome Utp12 domain-containing protein;Utp12 domain-containing protein): (RNAi) WBPaper00036429
- cye-1 (G1/S-specific cyclin-E): (allele) WBPaper00004382
- F02E9.3 (Suppressor protein SRP40-like): (RNAi) WBPaper00036429
- spig-1 (DUF4473 domain-containing protein): (RNAi) WBPaper00036429
- T19A6.4 (Transmembrane protein 144): (RNAi) WBPaper00036429
- met-2 (Histone-lysine N-methyltransferase met-2): (RNAi) WBPaper00036429
- hlh-2 (Helix-loop-helix protein hlh-2): (allele) WBPaper00033102; (RNAi) WBPaper00033102
- F45E12.5 (60S ribosomal protein L23;Large ribosomal subunit protein uL14m): (RNAi) WBPaper00036429
- lsm-1 (U6 snRNA-associated Sm-like protein LSm1): (allele) WBPaper00047010
- sygl-1 (Ecdysone-induced protein 74EF): (allele) WBPaper00053452; (RNAi) WBPaper00044909
- dbd-5 (uncharacterized protein): (RNAi) WBPaper00006039
- let-716 (rRNA biogenesis protein RRP5): (RNAi) WBPaper00036429
- sun-1 (Sun domain-containing protein 1): (allele) WBPaper00006526
- emb-1 (Anaphase-promoting complex subunit emb-1): (allele) WBPaper00039858
- csr-1 (Piwi domain-containing protein): (RNAi) WBPaper00035270
- mppe-1 (Metallophosphoesterase 1 homolog): (RNAi) WBPaper00036429
- gpx-1 (Glutathione peroxidase 1): (RNAi) WBPaper00036429
- C47E8.t1 (tRNA-Tyr): (RNAi) WBPaper00036429
- rpl-11.1 (Large ribosomal subunit protein uL5A): (RNAi) WBPaper00036429
- mes-2 (Histone-lysine N-methyltransferase mes-2): (allele) WBPaper00001477; (RNAi) WBPaper00003144
- C52E4.7 (Histidine kinase): (RNAi) WBPaper00036429
- toe-1 (HEAT repeat-containing protein 1 homolog): (RNAi) WBPaper00036429
- E02H1.1 (putative dimethyladenosine transferase): (RNAi) WBPaper00036429
- glp-1 (glp-1/Notch intracellular domain): (allele) WBPaper00001007; (allele) WBPaper00001008
- C18D4.t1 (tRNA-Tyr): (RNAi) WBPaper00036429
- B0511.19 (uncharacterized protein): (RNAi) WBPaper00036429
- cid-1 (4Fe-4S ferredoxin-type domain-containing protein): (allele) WBPaper00039858
- ego-5: (allele) WB:WBVar00094612
- daf-2 (Insulin-like receptor subunit beta;Protein kinase domain-containing protein;receptor protein-tyrosine kinase): (RNAi) WBPaper00028420
- mes-3 (Polycomb protein mes-3): (allele) WBPaper00001477
- gcy-33 (Soluble guanylate cyclase gcy-33;guanylate cyclase): (RNAi) WBPaper00036429
- K12H4.3 (Ribosome biogenesis protein BRX1 homolog): (RNAi) WBPaper00036429
- ddb-1 (DNA damage-binding protein 1): (RNAi) WBPaper00036429
- R11.t3 (tRNA-Tyr): (RNAi) WBPaper00036429
- cyl-1 (Cyclin L homolog cyl-1): (RNAi) WBPaper00036429
- C52E4.12 (Essential MCU regulator, mitochondrial): (RNAi) WBPaper00036429
- nst-1 (Guanine nucleotide-binding protein-like 3 homolog): (RNAi) WBPaper00036429
- phb-2 (Mitochondrial prohibitin complex protein 2): (RNAi) WBPaper00006039
- W04D2.4 (C2H2-type domain-containing protein): (RNAi) WBPaper00036429
- meg-1 (Protein meg-1): (allele) WBPaper00031440; (RNAi) WBPaper00038112
- mff-2 (Mitochondrial fission factor): (RNAi) WBPaper00036429
- ego-1 (RNA-directed RNA polymerase): (allele) WBPaper00004137; (allele) WB:WBVar00094610; (RNAi) WBPaper00035270
- crls-1 (Cardiolipin synthase (CMP-forming)): (allele) WBPaper00040537
- riok-1 (Serine/threonine-protein kinase RIO1): (RNAi) WBPaper00046459
- R05D3.12 (DNA topoisomerase 2;Putative DNA topoisomerase 2, mitochondrial): (RNAi) WBPaper00036429
- map-2 (Methionine aminopeptidase 2): (RNAi) WBPaper00024478
- C48E7.1 (uncharacterized protein): (RNAi) WBPaper00036429
- snf-10 (Transporter): (RNAi) WBPaper00036429
- phb-1 (Mitochondrial prohibitin complex protein 1): (RNAi) WBPaper00006039

Identifier: WBPhenotype:0000684
Parent terms: is a germline proliferation variant; is a cell number decreased; is a cell phenotype
